# abnormality of the small intestine

Organism: Homo sapiens
Source: Harmonizome dataset GWASdb SNP-Phenotype Associations
Set type: phenotype
Association: gene-phenotype associations by manual GWAS curation
Measurement: genetic association by data aggregation from genome-wide association and other genetic association studies

An abnormality of the small intestine. (Human Phenotype Ontology, HP_0002244)

Genes (27):
PSCA, LY6K, EYS, LOC100288181, LY6D, SDR9C7, JAZF1, TBC1D26, ATE1, SND1, ISM1, WDFY3, COL4A2, ARC, PEX5L, TLE4, PRMT7, SMAD1, NIPA1, RIMBP2, PCM1, DLGAP1, LOC643339, LOC100505498, DSCAM,
MTDH, MLLT3

Link: http://jjwanglab.org/gwasdb/gwasdb2/gwasdb2/go_trait/HP:0002244
